# TG(20:2n6/15:0/22:6(4Z,7Z,10Z,13Z,16Z,19Z))

Organism: Homo sapiens
Source: Harmonizome dataset HMDB Metabolites of Enzymes
Set type: metabolite
Association: protein-metabolite associations by manual literature curation
Measurement: association by literature curation

Genes (34):
PNLIPRP2, APOC3, APOA4, PNLIP, CPT2, CPT1A, LPL, MTTP, CD36, SLC27A1, APOA1, PNLIPRP1, CPT1B, CETP, DGAT1, APOB, PNPLA4, MOGAT2, DGAT2, LIPF, PNPLA3, P4HB, APOE, CES1, LIPE,
MOGAT3, LIPC, LIPG, MOGAT1, APOA5, PLB1, LIPA, CEL, MGLL

Link: http://www.hmdb.ca/metabolites/HMDB53288
